microRNA set: cysteine-type endopeptidase inhibitor activity
Species: Mus musculus
Database: miEAA, miRPathDB GO Molecular function mature

microRNAs (6):
- mmu-miR-1936
- mmu-miR-1905
- mmu-miR-34b-3p
- mmu-miR-484
- mmu-miR-501-5p
- mmu-miR-490-3p
